# Clear cell renal cell carcinoma

Organism: Homo sapiens
Source: miEAA, MNDR precursor

microRNAs (2):
hsa-mir-124-3 hsa-mir-133a-1
